Disease: alcohol use disorder
Species: Xenopus tropicalis
Database: Alliance of Genome Resources disease annotations
Description: A substance abuse that involves the recurring use of alcoholic beverages despite negative consequences.
Identifier: DOID:1574
Synonyms: alcohol abuse; chronic alcoholic intoxication; ethanol abuse
Parent terms: is a substance abuse; is a Alcohol-Related Disorders
Evidence codes: IEA electronic annotation

Associated genes (321):
- mlxipl: implicated via orthology, IEA based on Mondo (Dme)
- mapk10: implicated via orthology, IEA based on jnk-1 (Cel)
- arf6: implicated via orthology, IEA based on Arf6 (Dme)
- cfl1: implicated via orthology, IEA based on tsr (Dme)
- il10: marker via orthology, IEA based on Il10 (Rno)
- homer1 (homer scaffold protein 1): implicated via orthology, IEA based on homer (Dme)
- gria1: marker via orthology, IEA based on Gria1 (Rno)
- phf10: implicated via orthology, IEA based on phf-10 (Cel)
- fads2: implicated via orthology, IEA based on fat-3 (Cel), fat-4 (Cel)
- crh.2: marker via orthology, IEA based on Crh (Rno)
- smarcc2 (SWI/SNF related BAF chromatin remodeling complex subunit C2): implicated via orthology, IEA based on swsn-1 (Cel)
- htr3b: implicated via orthology, IEA based on HTR3B (Hsa)
- prkca: implicated via orthology, IEA based on Pkc53E (Dme), inaC (Dme)
- crem: implicated via orthology, IEA based on CrebB (Dme)
- adh5 (alcohol dehydrogenase 5 (class III), chi polypeptide): implicated via orthology, IEA based on Adh5 (Rno)
- grk5: implicated via orthology, IEA based on Gprk2 (Dme)
- per3: marker via orthology, IEA based on Per3 (Rno)
- LOC100485927: marker via orthology, IEA based on TLR2 (Hsa), Tlr2 (Rno)
- LOC100495198: implicated via orthology, IEA based on MAOA (Hsa)
- kdm4c: implicated via orthology, IEA based on Kdm4B (Dme)
- rab3d: implicated via orthology, IEA based on rab-3 (Cel)
- ssh2: implicated via orthology, IEA based on ssh (Dme)
- abca1: marker via orthology, IEA based on Abca1 (Rno)
- madd: implicated via orthology, IEA based on aex-3 (Cel)
- fads1: implicated via orthology, IEA based on fat-3 (Cel), fat-4 (Cel)
- oprl1: implicated via orthology, IEA based on Oprl1 (Rno)
- chrna4: implicated via orthology, IEA based on unc-63 (Cel)
- gabrb3: implicated via orthology, IEA based on GABRB3 (Hsa)
- kcnj6: implicated via orthology, IEA based on KCNJ6 (Hsa)
- kdm4b: implicated via orthology, IEA based on Kdm4B (Dme)
- chrnb2: implicated via orthology, IEA based on unc-63 (Cel)
- LOC100135405: implicated via orthology, IEA based on COMT (Hsa)
- psd: implicated via orthology, IEA based on Efa6 (Dme)
- ciz1: implicated via orthology, IEA based on Pep (Dme)
- cnr2: marker via orthology, IEA based on Cnr2 (Rno)
- gabbr2: implicated via orthology, IEA based on GABBR2 (Hsa)
- kcnn2: marker via orthology, IEA based on Kcnn2 (Rno)
- clic6: implicated via orthology, IEA based on exc-4 (Cel), exl-1 (Cel)
- npy5r: marker via orthology, IEA based on Npy5r (Rno) | implicated via orthology, IEA based on NPFR (Dme)
- pomc: marker via orthology, IEA based on Pomc (Rno)
- stxbp1: implicated via orthology, IEA based on unc-18 (Cel)
- aldh2: implicated via orthology, IEA based on ALDH2 (Hsa)
- oprd1: marker via orthology, IEA based on Oprd1 (Rno) | implicated via orthology, IEA based on OPRD1 (Hsa), Oprd1 (Rno)
- calcr (calcitonin receptor): implicated via orthology, IEA based on seb-3 (Cel)
- ctbp1: implicated via orthology, IEA based on ctbp-1 (Cel)
- fgf2: implicated via orthology, IEA based on Fgf2 (Rno)
- atp1a3: implicated via orthology, IEA based on eat-6 (Cel)
- crhbp (corticotropin releasing hormone binding protein): implicated via orthology, IEA based on CRHBP (Hsa)
- rest: marker via orthology, IEA based on REST (Hsa)
- htr1b: implicated via orthology, IEA based on HTR1B (Hsa)
- drd4: implicated via orthology, IEA based on DRD4 (Hsa), Dop2R (Dme); IEA based on DRD4 (Hsa)
- vip: implicated via orthology, IEA based on VIP (Hsa)
- smarce1: implicated via orthology, IEA based on swsn-3 (Cel)
- alyref: implicated via orthology, IEA based on Ref1 (Dme)
- slc32a1: implicated via orthology, IEA based on unc-47 (Cel)
- smarca4: implicated via orthology, IEA based on swsn-4 (Cel)
- srebf2: implicated via orthology, IEA based on sbp-1 (Cel) | marker via orthology, IEA based on Srebf2 (Rno)
- fos: marker via orthology, IEA based on Fos (Rno)
- map4k1: implicated via orthology, IEA based on hppy (Dme)
- gad2: implicated via orthology, IEA based on unc-25 (Cel)
- kdm5a: implicated via orthology, IEA based on Kdm5 (Dme)
- kdm6b: implicated via orthology, IEA based on Utx (Dme)
- pnoc: implicated via orthology, IEA based on Pnoc (Rno)
- psd4: implicated via orthology, IEA based on Efa6 (Dme)
- slc6a4: implicated via orthology, IEA based on SLC6A4 (Hsa)
- cartpt: implicated via orthology, IEA based on CARTPT (Hsa)
- gpr21: implicated via orthology, IEA based on DopEcR (Dme)
- rac2: implicated via orthology, IEA based on Rac1 (Dme)
- gfi1b: implicated via orthology, IEA based on pag-3 (Cel)
- hcrt: implicated via orthology, IEA based on Hcrt (Rno)
- ctbp2: implicated via orthology, IEA based on ctbp-1 (Cel)
- kcnma1 (potassium calcium-activated channel subfamily M alpha 1): implicated via orthology, IEA based on slo (Dme), slo-1 (Cel)
- drd1: implicated via orthology, IEA based on Dop1R1 (Dme)
- prkaca: implicated via orthology, IEA based on Pka-C1 (Dme)
- brd9: implicated via orthology, IEA based on swsn-9 (Cel)
- prkce: implicated via orthology, IEA based on Pkc98E (Dme)
- oprm1: implicated via orthology, IEA based on OPRM1 (Hsa)
- frx1l: marker via orthology, IEA based on Fmr1 (Rno)
- rbpj: implicated via orthology, IEA based on Su(H) (Dme)
- prkacb: implicated via orthology, IEA based on Pka-C1 (Dme)
- fdft1: marker via orthology, IEA based on Fdft1 (Rno)
- XB994602: implicated via orthology, IEA based on npr-1 (Cel)
- tph2: implicated via orthology, IEA based on TPH2 (Hsa), tph-1 (Cel) | marker via orthology, IEA based on TPH2 (Hsa), Tph2 (Rno)
- faah.2: implicated via orthology, IEA based on Faah (Rno)
- ercc1: marker via orthology, IEA based on Ercc1 (Rno)
- comt.2: implicated via orthology, IEA based on COMT (Hsa)
- gabra2 (gamma-aminobutyric acid (GABA) A receptor, alpha 2): implicated via orthology, IEA based on GABRA2 (Hsa)
- kdm3a (lysine (K)-specific demethylase 3A): implicated via orthology, IEA based on Kdm3 (Dme)
- sod1 (superoxide dismutase 1): marker via orthology, IEA based on Sod1 (Rno)
- acta2: marker via orthology, IEA based on Actg2 (Rno)
- pdpk1: implicated via orthology, IEA based on Pdk1 (Dme)
- tlr8 (toll like receptor 8): marker via orthology, IEA based on TLR8 (Hsa)
- per1: marker via orthology, IEA based on Per1 (Rno)
- adra1b: implicated via orthology, IEA based on dop-4 (Cel)
- lrp1 (LDL receptor related protein 1): marker via orthology, IEA based on Lrp1 (Rno)
- ntrk2: marker via orthology, IEA based on Ntrk2 (Rno)
- clic4: implicated via orthology, IEA based on exc-4 (Cel), exl-1 (Cel)
- apc2: marker via orthology, IEA based on APC2 (Hsa)
- pdyn: implicated via orthology, IEA based on PDYN (Hsa) | marker via orthology, IEA based on Pdyn (Rno)
- hmgb1: marker via orthology, IEA based on HMGB1 (Hsa); IEA based on Hmgb1 (Rno)
- tnf: marker via orthology, IEA based on Tnf (Rno)
- vipr1: implicated via orthology, IEA based on seb-3 (Cel)
- akt2: implicated via orthology, IEA based on Akt (Dme)
- casp8: marker via orthology, IEA based on Casp8 (Rno)
- prkcg: implicated via orthology, IEA based on Pkc53E (Dme), inaC (Dme)
- chrnb3 (cholinergic receptor, nicotinic beta 3): implicated via orthology, IEA based on unc-63 (Cel)
- arf6.2: implicated via orthology, IEA based on Arf6 (Dme)
- arid1b: implicated via orthology, IEA based on let-526 (Cel)
- kdm5c: implicated via orthology, IEA based on Kdm5 (Dme)
- acss2.2: implicated via orthology, IEA based on AcCoAS (Dme)
- rab3b: implicated via orthology, IEA based on rab-3 (Cel)
- smarcc1: implicated via orthology, IEA based on swsn-1 (Cel)
- grin1: implicated via orthology, IEA based on GRIN1 (Hsa)
- map4k5: implicated via orthology, IEA based on hppy (Dme)
- cast: marker via orthology, IEA based on Cast (Rno)
- map4k3: implicated via orthology, IEA based on hppy (Dme)
- casp9: marker via orthology, IEA based on Casp9 (Rno)
- rac1: implicated via orthology, IEA based on Rac1 (Dme)
- nr3c2: implicated via orthology, IEA based on Nr3c2 (Rno)
- hnf4b: implicated via orthology, IEA based on nhr-49 (Cel)
- stxbp2: implicated via orthology, IEA based on unc-18 (Cel)
- rab3c (RAB3C, member RAS oncogene family): implicated via orthology, IEA based on rab-3 (Cel)
- oxt (oxytocin/neurophysin I prepropeptide): marker via orthology, IEA based on OXT (Hsa)
- ryr3: implicated via orthology, IEA based on RyR (Dme)
- drd5: implicated via orthology, IEA based on Dop1R1 (Dme)
- npy: implicated via orthology, IEA based on NPY (Hsa), Npy (Rno)
- atp1a2: implicated via orthology, IEA based on eat-6 (Cel)
- rpl18a: marker via orthology, IEA based on Rpl18a (Rno)
- fosb: marker via orthology, IEA based on Fosb (Rno)
- acads: implicated via orthology, IEA based on ACADS (Hsa)
- chrna2: implicated via orthology, IEA based on unc-63 (Cel)
- mcm5: marker via orthology, IEA based on Mcm5 (Rno)
- tlr7: marker via orthology, IEA based on TLR7 (Hsa)
- XB982628: implicated via orthology, IEA based on npr-1 (Cel)
- LOC105946938 (interleukin-1 beta-like): marker via orthology, IEA based on Il1b (Rno)
- shmt1: implicated via orthology, IEA based on Shmt (Dme)
- arl6ip5: implicated via orthology, IEA based on Jwa (Dme)
- clic5: implicated via orthology, IEA based on exc-4 (Cel), exl-1 (Cel)
- mgll (monoglyceride lipase): marker via orthology, IEA based on Mgll (Rno)
- smarcd1: implicated via orthology, IEA based on ham-3 (Cel), swsn-2.2 (Cel)
- crh: marker via orthology, IEA based on Crh (Rno)
- tlr6 (toll like receptor 6): marker via orthology, IEA based on TLR6 (Hsa)
- rbfox1 (RNA binding fox-1 homolog 1): implicated via orthology, IEA based on RBFOX1 (Hsa)
- chrna6: implicated via orthology, IEA based on CHRNA6 (Hsa)
- cyp46a1.3: marker via orthology, IEA based on Cyp46a1 (Rno)
- grk4: implicated via orthology, IEA based on Gprk2 (Dme)
- crhr1.2: implicated via orthology, IEA based on CRHR1 (Hsa)
- vwf: marker via orthology, IEA based on Vwf (Rno)
- cdc5l: implicated via orthology, IEA based on Cdc5 (Dme)
- gad1.2: implicated via orthology, IEA based on unc-25 (Cel)
- atf1: implicated via orthology, IEA based on CrebB (Dme)
- gria2: marker via orthology, IEA based on Gria2 (Rno)
- ncam1: marker via orthology, IEA based on Ncam1 (Rno)
- cnr1: marker via orthology, IEA based on Cnr1 (Rno)
- rasa1: implicated via orthology, IEA based on vap (Dme)
- cfl2: implicated via orthology, IEA based on tsr (Dme)
- prlhr: implicated via orthology, IEA based on npr-1 (Cel)
- penk: marker via orthology, IEA based on Penk (Rno)
- adra1d: implicated via orthology, IEA based on dop-4 (Cel)
- chrm5: marker via orthology, IEA based on Chrm5 (Rno)
- rab3a: implicated via orthology, IEA based on rab-3 (Cel)
- cyp46a1: marker via orthology, IEA based on Cyp46a1 (Rno)
- il1b: marker via orthology, IEA based on Il1b (Rno)
- egfr: implicated via orthology, IEA based on Egfr (Dme)
- clock: implicated via orthology, IEA based on CLOCK (Hsa)
- ryr1: implicated via orthology, IEA based on RyR (Dme)
- acss2: implicated via orthology, IEA based on AcCoAS (Dme)
- sirt1: implicated via orthology, IEA based on Sirt1 (Dme), sir-2.1 (Cel)
- comt: implicated via orthology, IEA based on COMT (Hsa)
- homer2: implicated via orthology, IEA based on homer (Dme)
- gsto2 (glutathione S-transferase omega 2): implicated via orthology, IEA based on GstO1 (Dme)
- ddx5: implicated via orthology, IEA based on Rm62 (Dme)
- bdnf: marker via orthology, IEA based on BDNF (Hsa), Bdnf (Rno)
- daglb (diacylglycerol lipase, beta): marker via orthology, IEA based on Daglb (Rno)
- grin2b: marker via orthology, IEA based on Grin2b (Rno) | implicated via orthology, IEA based on GRIN2B (Hsa)
- fmr1: marker via orthology, IEA based on Fmr1 (Rno)
- pcsk2: implicated via orthology, IEA based on egl-3 (Cel)
- nrg1: implicated via orthology, IEA based on NRG1 (Hsa)
- XB5889249: marker via orthology, IEA based on TLR6 (Hsa)
- srebf1: implicated via orthology, IEA based on sbp-1 (Cel)
- pik3cb (phosphatidylinositol-4,5-bisphosphate 3-kinase catalytic subunit beta): implicated via orthology, IEA based on Pi3K92E (Dme)
- casp10: marker via orthology, IEA based on Casp8 (Rno)
- grin2a: marker via orthology, IEA based on Grin2a (Rno)
- unc79: implicated via orthology, IEA based on unc-79 (Cel)
- cyp46a1.2: marker via orthology, IEA based on Cyp46a1 (Rno)
- ntf3: marker via orthology, IEA based on NTF3 (Hsa), Ntf3 (Rno)
- dpf2: implicated via orthology, IEA based on dpff-1 (Cel)
- clic1: implicated via orthology, IEA based on exc-4 (Cel), exl-1 (Cel)
- gdnf: marker via orthology, IEA based on GDNF (Hsa), Gdnf (Rno) | implicated via orthology, IEA based on Gdnf (Rno)
- drd1c: implicated via orthology, IEA based on Dop1R1 (Dme)
- unc13a: implicated via orthology, IEA based on unc-13 (Dme)
- crebbp: marker via orthology, IEA based on Crebbp (Rno) | implicated via orthology, IEA based on nej (Dme)
- dbh: implicated via orthology, IEA based on DBH (Hsa), Tbh (Dme)
- chrna1 (cholinergic receptor, nicotinic alpha 1): implicated via orthology, IEA based on unc-63 (Cel)
- notch2: implicated via orthology, IEA based on N (Dme)
- LOC100498331: implicated via orthology, IEA based on GstO1 (Dme)
- erbb4: implicated via orthology, IEA based on Egfr (Dme)
- timeless: implicated via orthology, IEA based on TIMELESS (Hsa)
- casp3.2: marker via orthology, IEA based on Casp3 (Rno)
- gal.2: marker via orthology, IEA based on Gal (Rno)
- arid2: implicated via orthology, IEA based on swsn-7 (Cel)
- mlxip: implicated via orthology, IEA based on Mondo (Dme)
- tlr3 (toll like receptor 3): marker via orthology, IEA based on TLR3 (Hsa)
- grk7: implicated via orthology, IEA based on Gprk2 (Dme)
- grk1: implicated via orthology, IEA based on Gprk2 (Dme)
- notch1: implicated via orthology, IEA based on N (Dme)
- ppp1r3c.2: implicated via orthology, IEA based on Gbs-70E (Dme)
- nr3c1: implicated via orthology, IEA based on Nr3c1 (Rno)
- st6galnac2: marker via orthology, IEA based on St6galnac2 (Rno)
- htr2a: marker via orthology, IEA based on Htr2a (Rno)
- dcx (doublecortin): marker via orthology, IEA based on Dcx (Rno)
- jmjd7: implicated via orthology, IEA based on JMJD7 (Dme)
- oxtr: implicated via orthology, IEA based on OXTR (Hsa)
- htr7: implicated via orthology, IEA based on HTR7 (Hsa)
- eps8l2: implicated via orthology, IEA based on aru (Dme)
- avp: marker via orthology, IEA based on Avp (Rno)
- creb1: implicated via orthology, IEA based on Creb1 (Rno); IEA based on Creb1 (Rno), CrebB (Dme) | marker via orthology, IEA based on Creb1 (Rno)
- jmjd1c: implicated via orthology, IEA based on Kdm3 (Dme)
- dstn: implicated via orthology, IEA based on tsr (Dme)
- napepld (N-acyl phosphatidylethanolamine phospholipase D): marker via orthology, IEA based on Napepld (Rno)
- tlr1 (toll-like receptor 1): marker via orthology, IEA based on TLR6 (Hsa)
- akt1: implicated via orthology, IEA based on Akt (Dme)
- LOC100495962: marker via orthology, IEA based on TLR8 (Hsa)
- cat: marker via orthology, IEA based on Cat (Rno)
- tgfb1: marker via orthology, IEA based on Tgfb1 (Rno)
- grm5: implicated via orthology, IEA based on GRM5 (Hsa); IEA based on Grm5 (Rno) | marker via orthology, IEA based on Grm5 (Rno)
- cyp27b1: marker via orthology, IEA based on CYP27B1 (Hsa)
- shmt2 (serine hydroxymethyltransferase 2 (mitochondrial)): implicated via orthology, IEA based on Shmt (Dme)
- fgb: implicated via orthology, IEA based on sca (Dme)
- kdm5b: implicated via orthology, IEA based on Kdm5 (Dme)
- xrcc5: implicated via orthology, IEA based on Ku80 (Dme)
- st3gal2: marker via orthology, IEA based on St3gal2 (Rno)
- gfi1: implicated via orthology, IEA based on pag-3 (Cel)
- brd7: implicated via orthology, IEA based on swsn-9 (Cel)
- aif1l: marker via orthology, IEA based on Aif1 (Rno)
- cyp46a1.4: marker via orthology, IEA based on Cyp46a1 (Rno)
- dpf1: implicated via orthology, IEA based on dpff-1 (Cel)
- spi1: marker via orthology, IEA based on Spi1 (Rno)
- oprk1: implicated via orthology, IEA based on OPRK1 (Hsa) | marker via orthology, IEA based on Oprk1 (Rno)
- cat.3: marker via orthology, IEA based on Cat (Rno)
- kdm3b: implicated via orthology, IEA based on Kdm3 (Dme)
- actl6a: implicated via orthology, IEA based on swsn-6 (Cel)
- mc4r: implicated via orthology, IEA based on Mc4r (Rno)
- mmp9.2: marker via orthology, IEA based on Mmp9 (Rno)
- st6gal1: marker via orthology, IEA based on ST6GAL1 (Hsa)
- ppp1r3b: implicated via orthology, IEA based on Gbs-70E (Dme)
- ankk1: implicated via orthology, IEA based on ANKK1 (Hsa)
- fdps: marker via orthology, IEA based on Fdps (Rno)
- ctsl: implicated via orthology, IEA based on CtsL1 (Dme)
- mmp2: marker via orthology, IEA based on Mmp2 (Rno)
- hnf4a: implicated via orthology, IEA based on nhr-49 (Cel)
- rsu1: implicated via orthology, IEA based on ics (Dme)
- camk4 (calcium/calmodulin-dependent protein kinase IV): marker via orthology, IEA based on Camk4 (Rno)
- grk6: implicated via orthology, IEA based on Gprk2 (Dme)
- per2: marker via orthology, IEA based on Per2 (Rno)
- app (amyloid beta precursor protein): marker via orthology, IEA based on App (Rno)
- wdpcp: implicated via orthology, IEA based on frtz (Dme)
- sox2: marker via orthology, IEA based on Sox2 (Rno)
- dpf3: implicated via orthology, IEA based on dpff-1 (Cel)
- ctbp2l: implicated via orthology, IEA based on ctbp-1 (Cel)
- mapk1: marker via orthology, IEA based on Mapk1 (Rno)
- drd2: implicated via orthology, IEA based on Dop2R (Dme)
- igf2: marker via orthology, IEA based on IGF2 (Hsa)
- kdm6a: implicated via orthology, IEA based on Utx (Dme)
- bace1: marker via orthology, IEA based on Bace1 (Rno)
- npy4r: implicated via orthology, IEA based on NPFR (Dme)
- chrna5: implicated via orthology, IEA based on unc-63 (Cel)
- riox1: implicated via orthology, IEA based on NO66 (Dme)
- unc13c: implicated via orthology, IEA based on unc-13 (Dme)
- ppara: marker via orthology, IEA based on Ppara (Rno)
- smarcd3: implicated via orthology, IEA based on ham-3 (Cel), swsn-2.2 (Cel)
- rhbdl3: implicated via orthology, IEA based on rho (Dme)
- atp1a1: implicated via orthology, IEA based on eat-6 (Cel)
- slc1a2: marker via orthology, IEA based on Slc1a2 (Rno)
- pbrm1: implicated via orthology, IEA based on pbrm-1 (Cel)
- ddx17: implicated via orthology, IEA based on Rm62 (Dme)
- smarca2: implicated via orthology, IEA based on swsn-4 (Cel)
- gsto1: implicated via orthology, IEA based on GstO1 (Dme)
- XB996286: implicated via orthology, IEA based on NPFR (Dme)
- adcy1: implicated via orthology, IEA based on Adcy1 (Dme)
- LOC100494476: implicated via orthology, IEA based on DopEcR (Dme)
- rac3: implicated via orthology, IEA based on Rac1 (Dme)
- hdac2: implicated via orthology, IEA based on Hdac2 (Rno)
- ppp1r3c: implicated via orthology, IEA based on Gbs-70E (Dme)
- LOC101730710: implicated via orthology, IEA based on GSTP1 (Hsa)
- ndufs2: implicated via orthology, IEA based on gas-1 (Cel)
- prkcb: implicated via orthology, IEA based on Pkc53E (Dme), inaC (Dme)
- chrnb4: implicated via orthology, IEA based on unc-63 (Cel)
- mki67: marker via orthology, IEA based on Mki67 (Rno)
- kdm4a: implicated via orthology, IEA based on Kdm4B (Dme)
- gpr52: implicated via orthology, IEA based on DopEcR (Dme)
- actl6b: implicated via orthology, IEA based on swsn-6 (Cel)
- tlr2: marker via orthology, IEA based on TLR2 (Hsa), Tlr2 (Rno)
- ncstn: marker via orthology, IEA based on Ncstn (Rno)
- calb1: marker via orthology, IEA based on Calb1 (Rno)
- gad1: implicated via orthology, IEA based on unc-25 (Cel)
- bbs1: implicated via orthology, IEA based on bbs-1 (Cel)
- erbb3 (erb-b2 receptor tyrosine kinase 3): implicated via orthology, IEA based on Egfr (Dme)
- syp: marker via orthology, IEA based on Syp (Rno)
- psd3 (pleckstrin and Sec7 domain containing 3): implicated via orthology, IEA based on Efa6 (Dme)
- homer3: implicated via orthology, IEA based on homer (Dme)
- ep300: marker via orthology, IEA based on Ep300 (Rno) | implicated via orthology, IEA based on nej (Dme)
- ngf: marker via orthology, IEA based on NGF (Hsa), Ngf (Rno)
- erbb2 (erb-b2 receptor tyrosine kinase 2): implicated via orthology, IEA based on Egfr (Dme)
- dagla: marker via orthology, IEA based on Dagla (Rno)
- htr2c: implicated via orthology, IEA based on Htr2c (Rno)
- srrm2: implicated via orthology, IEA based on Srrm234 (Dme)
- ssh1 (slingshot protein phosphatase 1): implicated via orthology, IEA based on ssh (Dme)
- notch3: implicated via orthology, IEA based on N (Dme)
- mapk8: implicated via orthology, IEA based on Mapk8 (Rno), jnk-1 (Cel)
- smarcd2: implicated via orthology, IEA based on ham-3 (Cel), swsn-2.2 (Cel)
- ssh3: implicated via orthology, IEA based on ssh (Dme)
- tlr9: marker via orthology, IEA based on TLR9 (Hsa)
- arid1a (AT-rich interaction domain 1A): implicated via orthology, IEA based on let-526 (Cel)
- psph: implicated via orthology, IEA based on aay (Dme)
- cat.2: marker via orthology, IEA based on Cat (Rno)
- htr1a: implicated via orthology, IEA based on Htr1a (Rno)
- maoa: implicated via orthology, IEA based on MAOA (Hsa)
- map3k15: implicated via orthology, IEA based on nsy-1 (Cel)
- il6: marker via orthology, IEA based on IL6 (Hsa), Il6 (Rno)
- LOC100490385: implicated via orthology, IEA based on GSTP1 (Hsa)
